Compounds and their targets, Probes & Drugs
Organism: Homo sapiens
Each line gives the genes, then the name.

TP53 (biochemical pActivity 6.9) -> PD231650
TP53 (biochemical pActivity 6.9); HCN1 (cellular pActivity 6.4); HCN4 (cellular pActivity 5.3) -> PD232139
TP53 (biochemical pActivity 6.9); THRB (biochemical pActivity 5.95) -> PD231077
TP53 (biochemical pActivity 6.95); TGR (biochemical pActivity 4.95); MAPT (biochemical pActivity 5.1) -> PD229450
TP53 (biochemical pActivity 7.0) -> PD226137
TP53 (biochemical pActivity 7.0) -> PD226538
TP53 (biochemical pActivity 7.0) -> PD228771
TP53 (biochemical pActivity 7.0); IMPA1 (biochemical pActivity 8.35) -> PD230515
TP53 (biochemical pActivity 7.0); MAPT (biochemical pActivity 4.5) -> PD232343
TP53 (biochemical pActivity 7.0); MAPT (biochemical pActivity 4.7) -> PD233699
TP53 (biochemical pActivity 7.0); MAPT (biochemical pActivity 5.1); LMNA (biochemical pActivity 4.45) -> PD228937
TP53 (biochemical pActivity 7.0); POLB (biochemical pActivity 5.45) -> PD230286
TP53 (biochemical pActivity 7.0); TGR (biochemical pActivity 5.25) -> PD228508
TP53 (biochemical pActivity 7.1) -> PD226952
TP53 (biochemical pActivity 7.1) -> PD230387
TP53 (biochemical pActivity 7.1) -> PD231438
TP53 (biochemical pActivity 7.1) -> PD232657
TP53 (biochemical pActivity 7.1); MAPT (biochemical pActivity 4.75) -> PD232168
TP53 (biochemical pActivity 7.1); MAPT (biochemical pActivity 6.0) -> PD226889
TP53 (biochemical pActivity 7.1); POLB (biochemical pActivity 5.7) -> PD227203
TP53 (biochemical pActivity 7.1); RXFP1 (biochemical pActivity 4.45) -> PD231046
TP53 (biochemical pActivity 7.2) -> PD228090
TP53 (biochemical pActivity 7.2) -> PD229549
TP53 (biochemical pActivity 7.2) -> PD229680
TP53 (biochemical pActivity 7.2) -> PD231246
TP53 (biochemical pActivity 7.2); THRB (biochemical pActivity 8.0) -> PD231871
TP53 (biochemical pActivity 7.25) -> PD225935
TP53 (biochemical pActivity 7.3) -> PD229356
TP53 (biochemical pActivity 7.3) -> PD230112
TP53 (biochemical pActivity 7.3) -> PD230693
TP53 (biochemical pActivity 7.3); FTL (biochemical pActivity 4.55) -> PD227532
TP53 (biochemical pActivity 7.3); LEF (biochemical pActivity 6.0) -> PD243291
TP53 (biochemical pActivity 7.3); MAPT (biochemical pActivity 4.6); LMNA (biochemical pActivity 5.6) -> PD231285
TP53 (biochemical pActivity 7.3); MAPT (biochemical pActivity 5.0) -> PD231177
TP53 (biochemical pActivity 7.3); SMN1 (biochemical pActivity 7.6) -> PD227488
TP53 (biochemical pActivity 7.35) -> PD233701
TP53 (biochemical pActivity 7.4) -> PD226150
TP53 (biochemical pActivity 7.4) -> PD230973
TP53 (biochemical pActivity 7.4); AMPC (biochemical pActivity 5.35); LMNA (biochemical pActivity 6.35) -> PD226402
TP53 (biochemical pActivity 7.45) -> PD232285
